Organism: Mus musculus
Source: singleCellBase
Tissue: Ear

Markers, PMID 31204303 (5):
- Cfd (complement factor D)
- Gfap (glial fibrillary acidic protein)
- Pclaf (PCNA clamp associated factor)
- Plp1 (proteolipid protein (myelin) 1)
- Top2a (topoisomerase (DNA) II alpha)

Cell type: Glial cells, Ear
Papers: Defective Tmprss3-Associated Hair Cell Degeneration in Inner Ear Organoids
